retina (part 1 of 5)
Danio rerio, Alliance of Genome Resources curated wild-type expression

Multi-tissue structure that contains the retinal neural layer and the retinal pigmented epithelium, and develops from the optic cup.

Identifier: ZFA:0000152
Synonyms: retinas
Parent terms: is a anatomical entity; is a multi-tissue structure; part of posterior segment eye
Child terms with annotated genes: retinal neural layer (1058); retinal pigmented epithelium (107); ciliary marginal zone (185)
Aspect: zebrafish anatomy
Further genes annotated only to more specific terms: 521

Genes expressed here (1763):
- aamp: (Pharyngula:High-pec, RNA in situ); (Hatching:Long-pec, RNA in situ); 2 more
- aanat1: (Adult, RT-PCR) PMID:16595704
- aanat2: (Hatching:Long-pec, RNA in situ); (Hatching:Long-pec, RNA in situ) PMID:21756345; 3 more
- aars1: (Larval:Day 4, RNA in situ) PMID:34872004; (Hatching:Long-pec, RNA in situ) PMID:34872004; 1 more
- aarsd1: (Pharyngula:Prim-15, RNA in situ); (Pharyngula:Prim-25, RNA in situ)
- abat: (Pharyngula:High-pec, RNA in situ); (Hatching:Long-pec, RNA in situ)
- ackr5: (Pharyngula:High-pec, RNA in situ); (Pharyngula:Prim-15, RNA in situ); 2 more
- aclya: (Pharyngula:High-pec, RNA in situ); (Hatching:Long-pec, RNA in situ); 2 more
- acsbg2: (Pharyngula:Prim-25, RNA in situ); (Pharyngula:Prim-15, RNA in situ); 2 more
- adam19b: (Larval:Protruding-mouth, RNA in situ) PMID:30894803; (Larval:Day 4, RNA in situ) PMID:30894803
- adamts16: (Pharyngula:Prim-25, RNA in situ) PMID:29625437; (Hatching:Long-pec, RNA in situ) PMID:29625437
- adamts18: (Pharyngula:Prim-15, RNA in situ); (Pharyngula:High-pec, RNA in situ); 2 more
- adarb1a: (Pharyngula:Prim-15, RNA in situ) PMID:24818983; (Pharyngula:Prim-25, RNA in situ) PMID:24818983; 1 more
- adcyap1b: (Hatching:Long-pec, RNA in situ) PMID:20526695
- adgrb1a: (Larval:Protruding-mouth, RNA in situ); (Hatching:Long-pec, RNA in situ)
- adgrg1: (Pharyngula:High-pec, RNA in situ); (Hatching:Long-pec, RNA in situ)
- adgrl3.1: (Hatching:Long-pec, RNA in situ) PMID:27692237; (Pharyngula:Prim-25, RNA in situ) PMID:27692237
- adgrv1: (Hatching:Long-pec, RNA in situ) PMID:15979825; (Larval:Protruding-mouth, RNA in situ) PMID:15979825
- adi1: (Hatching:Long-pec, RNA in situ); (Pharyngula:Prim-15, RNA in situ); 2 more
- adipor1a: (Hatching:Long-pec, RNA in situ) PMID:18489000
- adka: (Hatching:Long-pec, RNA in situ); (Pharyngula:High-pec, RNA in situ); 2 more
- agpat3: (Pharyngula:Prim-25, RNA in situ); (Hatching:Long-pec, RNA in situ); 3 more
- agrn: (Pharyngula:Prim-25, RNA in situ) PMID:18327763; (Hatching:Long-pec, RNA in situ) PMID:18327763
- ahctf1: (Larval:Protruding-mouth, RNA in situ) PMID:19073184; (Hatching:Long-pec, RNA in situ) PMID:18974873
- ahcy (adenosylhomocysteinase): (Pharyngula:High-pec, RNA in situ); (Hatching:Long-pec, RNA in situ)
- ahcyl1: (Hatching:Long-pec, RNA in situ); (Pharyngula:High-pec, RNA in situ)
- aif1l (allograft inflammatory factor 1 like): (Pharyngula:Prim-15, RNA in situ); (Pharyngula:Prim-25, RNA in situ)
- aimp1a: (Hatching:Long-pec, RNA in situ) PMID:34872004; (Larval:Protruding-mouth, RNA in situ) PMID:34872004; 1 more
- aipl1: (Larval:Protruding-mouth, RNA in situ) PMID:28378769
- aipl2: (Larval:Protruding-mouth, RNA in situ) PMID:28378769
- alcama: (Pharyngula:Prim-15, RNA in situ); (Adult, immunohistochemistry) PMID:18000816; 4 more
- alcamb: (Larval:Protruding-mouth, RNA in situ); (Hatching:Long-pec, RNA in situ)
- aldh18a1: (Pharyngula:Prim-25, RNA in situ); (Pharyngula:Prim-15, RNA in situ)
- aldh1a2: (Hatching:Long-pec, RNA in situ) PMID:23165295; (Pharyngula:Prim-25, RNA in situ) PMID:22125274; 8 more
- aldh1a3: (Hatching:Long-pec, RNA in situ) PMID:24457098; (Pharyngula:Prim-15, RNA in situ) PMID:34268314; 6 more
- aldh2.2: (Pharyngula:High-pec, RNA in situ); (Pharyngula:Prim-25, RNA in situ); 2 more
- aldh3b4: (Larval:Day 5, RNA in situ); (Pharyngula:High-pec, RNA in situ); 1 more
- aldh4a1: (Pharyngula:Prim-25, RNA in situ); (Pharyngula:Prim-15, RNA in situ)
- aldh6a1: (Pharyngula:Prim-15, RNA in situ); (Hatching:Long-pec, RNA in situ); 2 more
- aldh7a1: (Hatching:Long-pec, RNA in situ); (Pharyngula:Prim-25, RNA in situ); 2 more
- aldoaa: (Larval:Protruding-mouth, RNA in situ)
- aldocb: (Larval:Day 5, RNA in situ)
- alg9: (Pharyngula:High-pec, RNA in situ); (Hatching:Long-pec, RNA in situ)
- alpl: (Hatching:Long-pec, RNA in situ) PMID:32770041; (Pharyngula:Prim-25, RNA in situ); 1 more
- alx4b: (Pharyngula:High-pec, RNA in situ); (Pharyngula:Prim-25, RNA in situ); 2 more
- amdhd2: (Pharyngula:Prim-15, RNA in situ); (Pharyngula:Prim-25, RNA in situ)
- amph: (Hatching:Long-pec, RNA in situ); (Larval:Protruding-mouth, RNA in situ)
- amt: (Hatching:Long-pec, RNA in situ); (Pharyngula:High-pec, RNA in situ)
- anln: (Pharyngula:Prim-15, RNA in situ) PMID:25655700
- anos1a: (Hatching:Long-pec, RNA in situ); (Larval:Day 5, RNA in situ); 2 more
- anp32b: (Pharyngula:High-pec, RNA in situ); (Hatching:Long-pec, RNA in situ); 2 more
- anxa11b: (Hatching:Long-pec, RNA in situ); (Pharyngula:Prim-25, RNA in situ); 2 more
- ap3b1a: (Pharyngula:Prim-15, RNA in situ); (Pharyngula:Prim-25, RNA in situ)
- apc: (Pharyngula:High-pec, RNA in situ); (Hatching:Long-pec, RNA in situ)
- aplp1: (Hatching:Long-pec, RNA in situ); (Pharyngula:High-pec, RNA in situ)
- aplp2: (Hatching:Long-pec, RNA in situ) PMID:34958801
- apobec2a: (Adult, RT-PCR) PMID:22262907
- apobec2b: (Adult, RT-PCR) PMID:22262907
- apoeb (apolipoprotein Eb): (Larval:Protruding-mouth, RNA in situ) PMID:9238027; (Larval:Day 4, RNA in situ) PMID:25633982; 1 more
- appb: (Hatching:Long-pec, RNA in situ) PMID:34958801; (Hatching:Pec-fin, RNA in situ) PMID:18284334; 2 more
- aqp11: (Larval:Day 4, RNA in situ) PMID:30951885; (Hatching:Long-pec, RNA in situ) PMID:30951885; 1 more
- aqp3b: (Larval:Protruding-mouth, RNA in situ) PMID:30951885; (Hatching:Long-pec, RNA in situ) PMID:30951885
- ar: (Larval:Day 4, RNA in situ) PMID:18816841
- arg1: (Larval:Days 21-29, RT-PCR) PMID:36120571
- arhgap12b: (Pharyngula:High-pec, RNA in situ); (Hatching:Long-pec, RNA in situ)
- arhgef1: (Pharyngula:Prim-25, RNA in situ); (Hatching:Long-pec, RNA in situ); 2 more
- arhgef2a: (Pharyngula:High-pec, RNA in situ); (Hatching:Long-pec, RNA in situ); 2 more
- arl13a: (Larval:Day 5, RNA in situ); (Pharyngula:Prim-15, RNA in situ); 3 more
- arl13b: (Larval:Protruding-mouth, RNA in situ) PMID:30009987; (Larval:Day 5, RNA in situ) PMID:30009987
- arl3l1: (Pharyngula:Prim-15, RNA in situ); (Hatching:Long-pec, RNA in situ); 3 more
- arl3l2: (Hatching:Long-pec, RNA in situ); (Pharyngula:High-pec, RNA in situ); 1 more
- arl4aa: (Pharyngula:High-pec, RNA in situ); (Hatching:Long-pec, RNA in situ)
- arl4ca: (Larval:Day 5, RNA in situ)
- arl6: (Adult, RT-PCR) PMID:20333246
- arl6ip1: (Larval:Protruding-mouth, RNA in situ) PMID:19097054
- armc1l: (Pharyngula:Prim-15, RNA in situ); (Hatching:Long-pec, RNA in situ); 2 more
- armc9: (Adult, RNA in situ) PMID:28625504
- arr3a: (Adult, RT-PCR) PMID:41828649; (Larval:Days 14-20, RT-PCR) PMID:41828649; 5 more
- arr3b: (Larval:Days 14-20, RT-PCR) PMID:41828649; (Adult, RT-PCR) PMID:41828649; 5 more
- ascl1a (achaete-scute family bHLH transcription factor 1a): (Adult, RT-PCR) PMID:22340497; (Pharyngula:Prim-15, RNA in situ); 6 more
- asic1a: (Larval:Day 5, RNA in situ) PMID:25446097
- aspm: (Hatching:Long-pec, RNA in situ) PMID:24153002
- aspnat: (Hatching:Long-pec, RNA in situ); (Pharyngula:High-pec, RNA in situ); 2 more
- atad5a: (Pharyngula:Prim-15, RNA in situ); (Hatching:Long-pec, RNA in situ); 2 more
- atf3: (Adult, RT-PCR) PMID:19896551; (Adult, RT-PCR) PMID:37293546
- atf4a: (Adult, RT-PCR) PMID:34445569
- atf5a: (Adult, RT-PCR) PMID:37293546
- atf6: (Adult, RT-PCR) PMID:34445569
- atg12: (Adult, RT-PCR) PMID:34445569
- atg5 (ATG5 autophagy related 5 homolog (S. cerevisiae)): (Adult, RT-PCR) PMID:34445569
- atg7: (Adult, RT-PCR) PMID:34445569
- atic: (Pharyngula:Prim-25, RNA in situ); (Pharyngula:High-pec, RNA in situ); 2 more
- atoh7: (Hatching:Long-pec, RNA in situ) PMID:27546533; (Pharyngula:Prim-25, RNA in situ) PMID:30777146; 40 more
- atoh8 (atonal bHLH transcription factor 8): (Pharyngula:Prim-25, RNA in situ) PMID:20532172; (Hatching:Long-pec, RNA in situ) PMID:20532172; 1 more
- atp1a1a.1: (Pharyngula:High-pec, RNA in situ); (Pharyngula:Prim-25, RNA in situ); 2 more
- atp1a1a.4: (Pharyngula:High-pec, RNA in situ); (Hatching:Long-pec, RNA in situ)
- atp1a3a: (Hatching:Long-pec, RNA in situ); (Pharyngula:High-pec, RNA in situ)
- atp1a3al: (Pharyngula:High-pec, RNA in situ); (Hatching:Long-pec, RNA in situ)
- atp1b1a: (Pharyngula:High-pec, RNA in situ); (Hatching:Long-pec, RNA in situ)
- atp1b2a: (Larval:Protruding-mouth, RNA in situ); (Pharyngula:High-pec, RNA in situ); 2 more
- atp1b2b (ATPase Na+/K+ transporting subunit beta 2b): (Hatching:Long-pec, RNA in situ); (Pharyngula:High-pec, RNA in situ); 1 more
- atp1b3a: (Pharyngula:High-pec, RNA in situ); (Pharyngula:Prim-25, RNA in situ); 2 more
- atp1b3b: (Larval:Day 5, RNA in situ); (Pharyngula:High-pec, RNA in situ); 2 more
- atp2b1a: (Pharyngula:High-pec, RNA in situ); (Larval:Protruding-mouth, RNA in situ); 1 more
- atp5f1d: (Pharyngula:High-pec, RNA in situ); (Pharyngula:Prim-15, RNA in situ); 2 more
- atp5mc3b: (Pharyngula:High-pec, RNA in situ); (Hatching:Long-pec, RNA in situ); 2 more
- atp5mj: (Pharyngula:Prim-25, RNA in situ); (Pharyngula:High-pec, RNA in situ); 2 more
- atp5pd: (Pharyngula:High-pec, RNA in situ); (Larval:Day 5, RNA in situ); 1 more
- atp5po: (Pharyngula:High-pec, RNA in situ); (Pharyngula:Prim-15, RNA in situ); 2 more
- atp6v0ca: (Larval:Protruding-mouth, RNA in situ) PMID:18356958
- atp6v0cb: (Larval:Day 5, RNA in situ); (Larval:Protruding-mouth, RNA in situ)
- atp6v1aa: (Larval:Day 5, RNA in situ); (Hatching:Long-pec, RNA in situ); 1 more
- atp6v1b2a: (Hatching:Long-pec, RNA in situ); (Pharyngula:High-pec, RNA in situ)
- atp6v1g1: (Hatching:Long-pec, RNA in situ); (Pharyngula:High-pec, RNA in situ)
- atp6v1h: (Hatching:Long-pec, RNA in situ); (Pharyngula:High-pec, RNA in situ)
- atxn3: (Larval:Days 7-13, RNA in situ) PMID:33176149; (Hatching:Long-pec, RNA in situ) PMID:33176149
- atxn7 (ataxin 7): (Larval:Protruding-mouth, RNA in situ) PMID:30445451
- azin1a: (Hatching:Long-pec, RNA in situ); (Pharyngula:High-pec, RNA in situ); 2 more
- bace2: (Pharyngula:Prim-25, RNA in situ); (Pharyngula:High-pec, RNA in situ); 2 more
- bambia: (Pharyngula:High-pec, RNA in situ); (Pharyngula:Prim-15, RNA in situ); 5 more
- bambib: (Hatching:Long-pec, RNA in situ); (Pharyngula:Prim-25, RNA in situ); 2 more
- barhl1a: (Hatching:Pec-fin, RNA in situ) PMID:16448861; (Pharyngula:Prim-15, RNA in situ) PMID:22103894; 3 more
- barhl1b: (Hatching:Pec-fin, RNA in situ) PMID:16448861; (Hatching:Long-pec, RNA in situ) PMID:16448861
- barhl2: (Larval:Protruding-mouth, RNA in situ); (Hatching:Pec-fin, RNA in situ) PMID:16448861; 10 more
- bbs2: (Pharyngula:High-pec, RNA in situ); (Larval:Day 5, RNA in situ); 1 more
- bbs5: (Pharyngula:High-pec, RNA in situ); (Hatching:Long-pec, RNA in situ)
- bcas2 (BCAS2 pre-mRNA processing factor): (Pharyngula:Prim-15, RNA in situ); (Hatching:Long-pec, RNA in situ); 2 more
- bcl2a: (Adult, RT-PCR) PMID:30846767
- bcl2l1: (Pharyngula:Prim-15, RNA in situ) PMID:22537491
- bcl2l10: (Pharyngula:High-pec, RNA in situ); (Hatching:Long-pec, RNA in situ)
- bcl6aa: (Hatching:Long-pec, RNA in situ) PMID:36389136; (Hatching:Long-pec, RNA in situ); 7 more
- bcl7a: (Hatching:Long-pec, RNA in situ); (Pharyngula:High-pec, RNA in situ)
- bdnf: (Hatching:Long-pec, RNA in situ) PMID:24588510; (Hatching:Long-pec, RNA in situ); 1 more
- becn1: (Hatching:Long-pec, RNA in situ) PMID:31823348
- bhlhe22: (Hatching:Long-pec, RNA in situ) PMID:21756345; (Hatching:Long-pec, RNA in situ); 6 more
- bhlhe40: (Pharyngula:High-pec, RNA in situ); (Pharyngula:Prim-15, RNA in situ); 5 more
- bicdl1: (Hatching:Long-pec, RNA in situ) PMID:20360680; (Larval:Day 4, RNA in situ) PMID:20360680; 1 more
- bicra: (Pharyngula:Prim-25, RNA in situ); (Pharyngula:High-pec, RNA in situ); 2 more
- birc5b: (Hatching:Long-pec, RNA in situ) PMID:19323830
- blm: (Pharyngula:High-pec, RNA in situ) PMID:17483412; (Larval:Protruding-mouth, RNA in situ) PMID:17483412; 7 more
- bmal1b: (Adult, RT-PCR) PMID:29593513
- bmp2a: (Pharyngula:Prim-25, RNA in situ); (Pharyngula:High-pec, RNA in situ); 2 more
- bmp2b: (Pharyngula:Prim-15, RNA in situ); (Hatching:Long-pec, RNA in situ); 3 more
- bmp4: (Pharyngula:Prim-15, RNA in situ); (Pharyngula:Prim-15, RNA in situ) PMID:29593116; 2 more
- bmpr1ba: (Hatching:Long-pec, RNA in situ) PMID:35034853; (Pharyngula:Prim-15, RNA in situ) PMID:35034853
- bmpr1bb: (Pharyngula:Prim-15, RNA in situ) PMID:35034853; (Hatching:Long-pec, RNA in situ) PMID:35034853
- bms1: (Hatching:Pec-fin, RNA in situ) PMID:23021545; (Larval:Protruding-mouth, RNA in situ) PMID:23021545
- bnip1a: (Pharyngula:Prim-15, RNA in situ) PMID:23725763; (Hatching:Long-pec, RNA in situ) PMID:23725763; 1 more
- bnip1b: (Pharyngula:Prim-15, RNA in situ) PMID:23725763; (Hatching:Pec-fin, RNA in situ) PMID:23725763; 1 more
- bokb: (Hatching:Long-pec, RNA in situ); (Pharyngula:High-pec, RNA in situ)
- bora: (Pharyngula:Prim-15, RNA in situ); (Hatching:Long-pec, RNA in situ); 2 more
- brd8b: (Hatching:Long-pec, RNA in situ); (Pharyngula:Prim-25, RNA in situ); 2 more
- brpf1: (Hatching:Long-pec, RNA in situ) PMID:18469222
- bsk146: (Larval:Protruding-mouth, RNA in situ) PMID:16403448
- btbd6b: (Pharyngula:Prim-15, RNA in situ); (Pharyngula:Prim-25, RNA in situ); 2 more
- btc: (Adult, RT-PCR) PMID:22340497
- btg1: (Hatching:Long-pec, RNA in situ); (Pharyngula:Prim-25, RNA in situ); 2 more
- bub1bb: (Pharyngula:High-pec, RNA in situ); (Hatching:Long-pec, RNA in situ)
- bysl: (Hatching:Long-pec, RNA in situ); (Pharyngula:Prim-15, RNA in situ); 2 more
- c1qbp: (Pharyngula:High-pec, RNA in situ); (Hatching:Long-pec, RNA in situ); 2 more
- ca4a: (Pharyngula:Prim-25, RNA in situ) PMID:18322140
- ca7: (Hatching:Long-pec, RNA in situ); (Pharyngula:High-pec, RNA in situ)
- cabin1: (Hatching:Long-pec, RNA in situ) PMID:20652955
- cacna1fa: (Larval:Day 5, RT-PCR) PMID:29593513
- cacnb2a: (Hatching:Long-pec, RNA in situ) PMID:19035348
- cacnb2b: (Hatching:Long-pec, RNA in situ); (Larval:Day 5, RNA in situ); 2 more
- cacnb3a: (Larval:Protruding-mouth, RNA in situ) PMID:19035348
- cacnb3b: (Hatching:Long-pec, RNA in situ) PMID:19035348
- cacnb4a: (Larval:Protruding-mouth, RNA in situ) PMID:18682574
- cacnb4b: (Larval:Protruding-mouth, RNA in situ) PMID:18682574
- cad: (Hatching:Long-pec, RNA in situ) PMID:23737474; (Hatching:Long-pec, RNA in situ); 3 more
- cadm1b: (Hatching:Long-pec, RNA in situ) PMID:18095341
- cadm2a: (Pharyngula:High-pec, RNA in situ); (Hatching:Long-pec, RNA in situ); 2 more
- cadm2b: (Hatching:Long-pec, RNA in situ) PMID:18095341
- cadm3: (Pharyngula:High-pec, RNA in situ); (Pharyngula:Prim-25, RNA in situ); 3 more
- cadps2: (Hatching:Long-pec, RNA in situ); (Pharyngula:High-pec, RNA in situ)
- cahz: (Larval:Protruding-mouth, RNA in situ) PMID:25999792
- calb2a: (Pharyngula:High-pec, RNA in situ); (Larval:Day 5, RNA in situ) PMID:39215931; 6 more
- calb2b: (Pharyngula:Prim-25, RNA in situ); (Pharyngula:Prim-15, RNA in situ); 5 more
- calm1a: (Pharyngula:Prim-15, RNA in situ); (Pharyngula:Prim-25, RNA in situ); 2 more
- calm2b: (Hatching:Long-pec, RNA in situ); (Pharyngula:High-pec, RNA in situ)
- camk1gb: (Larval:Day 4, RNA in situ) PMID:23284293; (Larval:Day 5, RNA in situ); 2 more
- camk2b1: (Larval:Protruding-mouth, RNA in situ) PMID:17103413
- camk2d2: (Larval:Protruding-mouth, RNA in situ) PMID:17103413; (Larval:Protruding-mouth, RNA in situ); 2 more
- camk2g1: (Larval:Protruding-mouth, RNA in situ) PMID:17103413
- camk2g2: (Hatching:Long-pec, RNA in situ) PMID:17103413; (Larval:Protruding-mouth, RNA in situ) PMID:17103413
- camk2n2b: (Hatching:Long-pec, RNA in situ); (Larval:Day 5, RNA in situ); 1 more
- camkvb: (Hatching:Long-pec, RNA in situ); (Hatching:Long-pec, RNA in situ) PMID:16450396; 3 more
- capn2a: (Hatching:Long-pec, RNA in situ) PMID:18265014
- capn5a (calpain 5a): (Adult, RT-PCR) PMID:30029251
- capn5b: (Adult, RT-PCR) PMID:30029251
- carm1: (Larval:Day 5, RNA in situ)
- cars1: (Pharyngula:High-pec, RNA in situ); (Hatching:Long-pec, RNA in situ)
- caska: (Hatching:Long-pec, RNA in situ); (Pharyngula:Prim-15, RNA in situ); 2 more
- casp2: (Hatching:Long-pec, RNA in situ) PMID:29791492; (Larval:Day 4, RNA in situ) PMID:29791492; 1 more
- casp3a: (Larval:Protruding-mouth, RNA in situ) PMID:29791492; (Larval:Day 4, RNA in situ) PMID:29791492; 4 more
- casp8: (Larval:Day 4, RT-PCR) PMID:29791492; (Larval:Day 4, RNA in situ) PMID:29791492; 5 more
- casp9: (Larval:Protruding-mouth, RNA in situ) PMID:29791492; (Larval:Day 4, RNA in situ) PMID:29791492; 1 more
- casz1: (Hatching:Long-pec, RNA in situ); (Pharyngula:High-pec, RNA in situ); 2 more
- cat: (Pharyngula:High-pec, RNA in situ); (Larval:Day 5, RT-PCR) PMID:39765914; 2 more
- cbfb: (Larval:Protruding-mouth, RNA in situ) PMID:20605922
- cbsa (cystathionine beta-synthase a): (Pharyngula:Prim-15, RNA in situ); (Hatching:Long-pec, RNA in situ); 2 more
- cbsb: (Pharyngula:Prim-15, RNA in situ); (Pharyngula:Prim-25, RNA in situ); 2 more
- cbx1a: (Larval:Protruding-mouth, RNA in situ) PMID:25059688
- ccn2b: (Hatching:Long-pec, RNA in situ) PMID:20503371
- ccna2 (cyclin A2): (Larval:Day 5, RNA in situ) PMID:34831364; (Pharyngula:High-pec, RNA in situ); 3 more
- ccnb1 (cyclin B1): (Pharyngula:High-pec, RNA in situ); (Hatching:Long-pec, RNA in situ) PMID:19570845; 2 more
- ccnb2 (cyclin B2): (Pharyngula:High-pec, RNA in situ); (Hatching:Long-pec, RNA in situ)
- ccnd1: (Pharyngula:Prim-25, RNA in situ) PMID:32930361; (Pharyngula:Prim-25, RNA in situ) PMID:15728672; 19 more
- ccne2 (cyclin E2): (Pharyngula:Prim-15, RNA in situ); (Hatching:Long-pec, RNA in situ) PMID:15895391; 3 more
- ccnf (cyclin F): (Pharyngula:High-pec, RNA in situ); (Pharyngula:Prim-15, RNA in situ); 2 more
- ccng2: (Pharyngula:High-pec, RNA in situ); (Hatching:Long-pec, RNA in situ); 2 more
- ccnjl (cyclin J like): (Pharyngula:Prim-15, RNA in situ); (Hatching:Long-pec, RNA in situ); 2 more
- ccr2: (Larval:Days 21-29, RT-PCR) PMID:36120571
- cd44a: (Adult, RT-PCR) PMID:37293546
- cd99l2: (Pharyngula:High-pec, RNA in situ); (Hatching:Long-pec, RNA in situ)
- cd9a: (Pharyngula:High-pec, RNA in situ); (Hatching:Long-pec, RNA in situ)
- cdc25b (cell division cycle 25B): (Hatching:Long-pec, RNA in situ); (Pharyngula:Prim-15, RNA in situ); 2 more
- cdc42ep2: (Pharyngula:Prim-15, RNA in situ); (Pharyngula:Prim-25, RNA in situ)
- cdca7a: (Hatching:Long-pec, RNA in situ); (Pharyngula:Prim-15, RNA in situ); 2 more
- cdh1: (Hatching:Pec-fin, RT-PCR) PMID:16774849; (Hatching:Long-pec, RT-PCR) PMID:16774849
- cdh11: (Hatching:Long-pec, immunohistochemistry) PMID:22247003
- cdh2: (Adult, RT-PCR) PMID:24154521; (Adult, RT-PCR) PMID:16205622; 1 more
- cdh6: (Pharyngula:Prim-15, RNA in situ) PMID:18506771
- cdipt: (Larval:Day 6, immunohistochemistry) PMID:21722635; (Larval:Day 5, RNA in situ) PMID:21488074; 4 more
- cdk2: (Pharyngula:Prim-15, RNA in situ); (Pharyngula:Prim-25, RNA in situ); 2 more
- cdk5r1b: (Pharyngula:Prim-25, RNA in situ) PMID:24115595
- cdk6: (Hatching:Long-pec, RT-PCR) PMID:22981606
- cdkn1a: (Hatching:Long-pec, RT-PCR) PMID:22981606
- cdkn1bb: (Hatching:Long-pec, RNA in situ); (Pharyngula:Prim-15, RNA in situ) PMID:16784739; 2 more
- cdkn1ca (cyclin dependent kinase inhibitor 1Ca): (Pharyngula:High-pec, RNA in situ); (Pharyngula:High-pec, RNA in situ) PMID:15891769; 5 more
- cdon: (Hatching:Long-pec, RNA in situ); (Pharyngula:High-pec, RNA in situ); 2 more
- cdv3: (Hatching:Long-pec, RNA in situ); (Pharyngula:Prim-15, RNA in situ); 2 more
- celf5a: (Pharyngula:High-pec, RNA in situ); (Hatching:Long-pec, RNA in situ)
- celsr1b: (Hatching:Long-pec, RNA in situ) PMID:35213071; (Pharyngula:Prim-15, RNA in situ) PMID:35213071
- celsr3: (Pharyngula:Prim-15, RNA in situ) PMID:35213071
- cep290: (Larval:Day 4, immunohistochemistry) PMID:21685394; (Hatching:Long-pec, RNA in situ) PMID:16682973; 3 more
- cerkl (CERK like autophagy regulator): (Hatching:Long-pec, RNA in situ) PMID:23671706
- cfdp1: (Larval:Protruding-mouth, RNA in situ) PMID:33987914
- cfl1: (Larval:Protruding-mouth, RNA in situ)
- cflara: (Larval:Day 5, RT-PCR) PMID:39765914
- chac1: (Pharyngula:Prim-15, RNA in situ); (Pharyngula:Prim-25, RNA in situ)
- chaf1a: (Hatching:Long-pec, RNA in situ); (Pharyngula:High-pec, RNA in situ)
- chchd10: (Larval:Day 5, RNA in situ); (Hatching:Long-pec, RNA in situ); 3 more
- chl1a: (Hatching:Long-pec, RNA in situ) PMID:32902807; (Larval:Protruding-mouth, RNA in situ) PMID:32902807
- chmp2ba: (Larval:Day 4, RNA in situ) PMID:30165106
- chmp2bb: (Larval:Day 4, RNA in situ) PMID:30165106; (Hatching:Long-pec, RNA in situ) PMID:30165106
- chrna6: (Larval:Protruding-mouth, RNA in situ) PMID:19301390; (Larval:Day 4, RNA in situ) PMID:19301390
- chst1: (Hatching:Long-pec, RNA in situ); (Pharyngula:High-pec, RNA in situ)
- cirbpa: (Larval:Day 5, RNA in situ)
- cited4b: (Pharyngula:High-pec, RNA in situ); (Pharyngula:Prim-25, RNA in situ); 2 more
- ckbb: (Pharyngula:Prim-15, RNA in situ); (Pharyngula:High-pec, RNA in situ); 2 more
- ckmt2a: (Hatching:Long-pec, RNA in situ); (Pharyngula:High-pec, RNA in situ)
- ckmt2b: (Larval:Day 5, RNA in situ)
- cldn5a: (Hatching:Long-pec, RNA in situ); (Pharyngula:High-pec, RNA in situ)
- cldn5b: (Pharyngula:High-pec, RNA in situ); (Hatching:Long-pec, RNA in situ)
- clic4: (Pharyngula:Prim-15, RNA in situ); (Pharyngula:High-pec, RNA in situ); 2 more
- clocka (clock circadian regulator a): (Adult, RT-PCR) PMID:29593513
- cluha: (Hatching:Long-pec, RNA in situ); (Pharyngula:Prim-15, RNA in situ); 2 more
- cnbpa: (Pharyngula:Prim-25, RNA in situ) PMID:17471504; (Hatching:Long-pec, RNA in situ); 2 more
- cnfn: (Pharyngula:High-pec, RNA in situ); (Hatching:Long-pec, RNA in situ); 2 more
- cnga3a: (Adult, RT-PCR) PMID:16887101
- cnp: (Hatching:Long-pec, RNA in situ); (Pharyngula:High-pec, RNA in situ); 2 more
- cnr2: (Adult, RT-PCR) PMID:17126498
- cnrip1a: (Pharyngula:High-pec, RNA in situ); (Hatching:Long-pec, RNA in situ)
- cntn1a: (Larval:Days 21-29, RNA in situ) PMID:17425960
- cntn4: (Hatching:Long-pec, RNA in situ) PMID:34958801
- cntnap5b: (Larval:Day 4, immunohistochemistry) PMID:39637236
- cobl (cordon-bleu WH2 repeat protein): (Hatching:Long-pec, RNA in situ) PMID:23203810
- cog4: (Larval:Day 5, RNA in situ) PMID:30290151
- col14a1a: (Pharyngula:Prim-15, RNA in situ); (Pharyngula:Prim-25, RNA in situ)
- col15a1b (collagen, type XV, alpha 1b): (Pharyngula:High-pec, RNA in situ); (Pharyngula:High-pec, RNA in situ) PMID:16603149; 10 more
- col18a1a: (Larval:Protruding-mouth, RNA in situ) PMID:19895802
- col9a2: (Pharyngula:Prim-25, RNA in situ); (Pharyngula:Prim-15, RNA in situ)
- comta: (Adult, RNA in situ) PMID:28844929
- comtb: (Adult, RNA in situ) PMID:28844929
- copb2: (Pharyngula:Prim-15, RNA in situ); (Hatching:Long-pec, RNA in situ); 2 more
- coro1b (coronin, actin binding protein, 1B): (Pharyngula:High-pec, RNA in situ); (Hatching:Long-pec, RNA in situ)
- coro1ca: (Pharyngula:High-pec, RNA in situ); (Hatching:Long-pec, RNA in situ)
- cox4i1: (Pharyngula:High-pec, RNA in situ); (Hatching:Long-pec, RNA in situ)
- cox4i2: (Hatching:Long-pec, RNA in situ); (Pharyngula:High-pec, RNA in situ)
- cox5aa: (Hatching:Long-pec, RNA in situ); (Pharyngula:High-pec, RNA in situ)
- cox6a1 (cytochrome c oxidase subunit 6A1): (Hatching:Long-pec, RNA in situ); (Pharyngula:High-pec, RNA in situ)
- coxfa4b: (Hatching:Long-pec, RNA in situ); (Pharyngula:High-pec, RNA in situ)
- cpe: (Adult, cDNA clone) PMID:16379021
- cpeb1b: (Larval:Day 5, RNA in situ); (Pharyngula:High-pec, RNA in situ); 1 more
- cplx2a: (Larval:Protruding-mouth, RNA in situ)
- cpm: (Pharyngula:High-pec, RNA in situ); (Hatching:Long-pec, RNA in situ)
- cpsf6: (Larval:Protruding-mouth, RNA in situ)
- crabp1a: (Larval:Day 5, RNA in situ); (Pharyngula:Prim-25, RNA in situ) PMID:16008556; 2 more
- crabp2a: (Pharyngula:Prim-25, RNA in situ); (Pharyngula:Prim-25, RNA in situ) PMID:15661643; 4 more
- crabp2b: (Pharyngula:High-pec, RNA in situ); (Pharyngula:Prim-15, RNA in situ); 4 more
- crb2a: (Hatching:Long-pec, RNA in situ) PMID:16713951; (Hatching:Long-pec, immunohistochemistry) PMID:33771456
- crb2b: (Larval:Protruding-mouth, immunohistochemistry) PMID:33771456
- crbn: (Hatching:Long-pec, RNA in situ) PMID:31055217
- crhb: (Larval:Day 5, RNA in situ) PMID:19366623; (Hatching:Long-pec, RNA in situ) PMID:19366623; 1 more
- crhbp (corticotropin releasing hormone binding protein): (Larval:Day 5, RNA in situ) PMID:19366623; (Larval:Day 4, RNA in situ) PMID:19366623
- crk: (Pharyngula:Prim-25, RNA in situ) PMID:34268820; (Hatching:Pec-fin, RNA in situ) PMID:34268820
- crkl: (Pharyngula:Prim-25, RNA in situ) PMID:34268820
- crlf3: (Larval:Day 4, RNA in situ) PMID:35795682; (Larval:Days 7-13, RNA in situ) PMID:35795682
- crmp1: (Hatching:Long-pec, RNA in situ) PMID:21628002
- crx: (Hatching:Long-pec, RNA in situ) PMID:23068565; (Hatching:Long-pec, RNA in situ) PMID:32647335; 25 more
- cry2: (Larval:Protruding-mouth, RNA in situ) PMID:21232144; (Larval:Day 4, RNA in situ) PMID:21232144
- cry3a: (Adult, RT-PCR) PMID:29593513
- cryaba: (Hatching:Long-pec, immunohistochemistry) PMID:18406404; (Larval:Protruding-mouth, immunohistochemistry) PMID:18406404
- cse1l: (Larval:Day 5, RNA in situ) PMID:20933420; (Larval:Day 4, RNA in situ) PMID:20933420
- csf1ra: (Hatching:Long-pec, RNA in situ) PMID:28724755; (Larval:Protruding-mouth, RNA in situ) PMID:33298459
- csf1rb: (Larval:Protruding-mouth, RNA in situ) PMID:33298459
- csnk1da: (Hatching:Long-pec, RNA in situ) PMID:18064361
- csnk1db: (Hatching:Long-pec, RNA in situ) PMID:18064361; (Pharyngula:Prim-25, RNA in situ) PMID:18064361
- csnk1e: (Hatching:Long-pec, RNA in situ) PMID:18064361
- csnk1g2a: (Hatching:Long-pec, RNA in situ) PMID:18064361
- csrnp1b (cysteine and serine rich nuclear protein 1b): (Hatching:Long-pec, RNA in situ); (Pharyngula:High-pec, RNA in situ)
- ctbp2a: (Hatching:Long-pec, RNA in situ); (Hatching:Long-pec, RNA in situ) PMID:15673675; 5 more
- ctbp2l (C-terminal binding protein 2, like): (Larval:Protruding-mouth, RNA in situ) PMID:15673675; (Hatching:Long-pec, RNA in situ) PMID:15673675
- ctps1a: (Pharyngula:Prim-15, RNA in situ); (Pharyngula:Prim-25, RNA in situ)
- ctsf: (Adult, cDNA clone) PMID:16379021; (Hatching:Long-pec, RNA in situ); 1 more
- ctslb: (Hatching:Long-pec, RNA-seq) PMID:41650465
- cxadr: (Pharyngula:Prim-15, RNA in situ); (Hatching:Long-pec, RNA in situ); 2 more
- cxcr4b: (Pharyngula:High-pec, RNA in situ); (Hatching:Long-pec, RNA in situ) PMID:15716407; 5 more
- cyc1: (Hatching:Long-pec, RNA in situ); (Pharyngula:High-pec, RNA in situ)
- cyfip2: (Hatching:Long-pec, RNA in situ) PMID:20537992
- cyp26a1: (Hatching:Long-pec, RNA in situ); (Pharyngula:High-pec, RNA in situ); 2 more
- cyp26c1: (Larval:Days 14-20, RNA in situ) PMID:24040125; (Hatching:Long-pec, RNA in situ) PMID:23165295; 2 more
- cyp27c1: (Hatching:Long-pec, RNA in situ); (Pharyngula:Prim-25, RNA in situ); 2 more
- cyp2y3: (Pharyngula:High-pec, RNA in situ); (Hatching:Long-pec, RNA in situ)
- cyp4v2a (cytochrome P450, family 4, subfamily V, member 2a): (Juvenile:Days 45-89, RNA in situ) PMID:35616930
- cyp4v2b: (Juvenile:Days 45-89, RNA in situ) PMID:35616930
- cypa: (Pharyngula:High-pec, RNA in situ); (Hatching:Long-pec, RNA in situ)
- cyria: (Pharyngula:High-pec, RNA in situ); (Hatching:Long-pec, RNA in situ)
- dab1a: (Adult, RT-PCR) PMID:19931637
- dab1b: (Adult, RT-PCR) PMID:19931637
- dacha (dachshund a): (Larval:Protruding-mouth, RNA in situ) PMID:11850192
- dachd: (Pharyngula:High-pec, RNA in situ); (Pharyngula:Prim-25, RNA in situ); 2 more
- dact1: (Pharyngula:Prim-25, RNA in situ); (Hatching:Long-pec, RNA in situ); 3 more
- dag1: (Hatching:Long-pec, RNA in situ); (Pharyngula:Prim-15, immunohistochemistry) PMID:18632251; 2 more
- dap3 (death associated protein 3): (Pharyngula:Prim-25, RNA in situ); (Pharyngula:High-pec, RNA in situ); 2 more
- dars1: (Hatching:Long-pec, RNA in situ) PMID:34872004; (Larval:Protruding-mouth, RNA in situ) PMID:34872004; 1 more
- dbpa: (Hatching:Long-pec, RNA in situ) PMID:20854132
- dcc (DCC netrin 1 receptor): (Larval:Day 5, RNA in situ) PMID:16028271; (Larval:Protruding-mouth, RNA in situ) PMID:16028271; 1 more
- dchs1b: (Pharyngula:High-pec, RNA in situ); (Hatching:Long-pec, RNA in situ)
- dclk2a: (Pharyngula:Prim-25, RNA in situ); (Pharyngula:High-pec, RNA in situ); 2 more
- ddit3: (Adult, RT-PCR) PMID:34445569; (Larval:Day 5, RT-PCR) PMID:39765914
- ddx18: (Pharyngula:Prim-25, RNA in situ); (Pharyngula:Prim-15, RNA in situ); 2 more
- ddx21: (Pharyngula:Prim-25, RNA in situ); (Hatching:Long-pec, RNA in situ); 2 more
- ddx27: (Pharyngula:Prim-15, RNA in situ); (Pharyngula:Prim-25, RNA in situ); 2 more
- ddx39ab: (Larval:Day 4, RNA in situ) PMID:29636379
- ddx46 (DEAD-box helicase 46): (Larval:Day 4, RNA in situ) PMID:22442707
- dennd6b: (Pharyngula:High-pec, RNA in situ); (Hatching:Long-pec, RNA in situ)
- denr: (Hatching:Long-pec, RNA in situ); (Pharyngula:Prim-15, RNA in situ); 2 more
- desi1a: (Hatching:Long-pec, RNA in situ); (Pharyngula:High-pec, RNA in situ)
- desi2 (desumoylating isopeptidase 2): (Pharyngula:High-pec, RNA in situ); (Hatching:Long-pec, RNA in situ); 2 more
- dgcr2: (Pharyngula:High-pec, RNA in situ); (Hatching:Long-pec, RNA in situ)
- dhcr7: (Pharyngula:Prim-25, RNA in situ); (Hatching:Long-pec, RNA in situ); 2 more
- dhfr: (Pharyngula:Prim-15, RNA in situ); (Hatching:Long-pec, RNA in situ); 2 more
